Organism: Homo sapiens
Source: PathWhiz, Enrichment Map gene sets

Genes (16):
- AKR1B1 (aldo-keto reductase family 1 member B)
- ALDOA (aldolase, fructose-bisphosphate A)
- ALDOB (aldolase, fructose-bisphosphate B)
- FBP1 (fructose-bisphosphatase 1)
- FCSK (fucose kinase)
- GMDS (GDP-mannose 4,6-dehydratase)
- GMPPA (GDP-mannose pyrophosphorylase A)
- HK1 (hexokinase 1)
- KHK (ketohexokinase)
- MPI (mannose phosphate isomerase)
- PFKFB1 (6-phosphofructo-2-kinase/fructose-2,6-biphosphatase 1)
- PFKL (phosphofructokinase, liver type)
- PMM1 (phosphomannomutase 1)
- SORD (sorbitol dehydrogenase)
- TPI1 (triosephosphate isomerase 1)
- UXS1 (UDP-glucuronate decarboxylase 1)

Pathway: Fructosuria
Identifier: PW122105
